Gene set: Nanog
Species: Mus musculus (genes given as human orthologs)
Database: Harmonizome dataset JASPAR Predicted Mouse Transcription Factor Targets 2025
Description: Nanog homeobox.  (NCBI Entrez Gene Database, 79923)
Link: https://ncbi.nlm.nih.gov/gene/71950
Set type: transcription factor
Association: target gene-transcription factor associations predicted using known transcription factor binding site motifs
Measurement: association by computational motif search

Genes (1398):
SYCP3, PRAMEF7, SPIN2B, VN1R5, ZNF34, EIF1AY, MRGPRX1, SPIC, OR4C15, ALYREF, OR5B3, OR5P2, CLDN34, OR8K3, PRL, CD300LF, KRTAP4-5, SSX4B, CSTA, MSANTD5, SPOP, IFNA7, SERPINA3, MAGEA10, FBXW12,
TAS2R14, OR2AG2, KLRC1, CES2, ERMARD, OR8G5, KLK1, OR5H15, NLRP4, FPR2, TAS2R10, RNASE3, TCP10L, CHIA, CYP2A7, ZNF429, DEFA6, KLRB1, PCDHB5, DYNLT2, GBP6, RBMY1D, OR4X2, PCDHB4, SLCO1A2,
FAXDC2, CCL21, OR4A16, OR4F17, OR2H1, TAS2R13, OR4B1, MUSK, CYP3A5, ZNF780A, OR5AL1, POTEA, OR4C46, FAM9B, KHDC1L, DHRS3, SLC60A2, OR7E24, H4C15, OR14C36, OR5K4, IRGM, CLCA4, ZNF724, OR4D10,
SS18L2, OAS1, KRTAP10-11, LOC107987479, CERS1, SOAT2, OR10A3, KCNH8, OR5T2, IL22, RDH16, SERPINB3, SLFN12L, TRIM5, OR10G9, GSTM1, LY6S, ISOC2, OR2AK2, ZNF845, ZNF892, HSD3B1, ZNF747, SH3D19, SGPP2,
PCDHA9, BHMT, H2BC13, GSDMC, SHCBP1, PP2D1, SULT2A1, OR5AN1, PGAP1, RGS18, GLYAT, VN1R4, AQP6, OR6C70, TRIM43B, EPHA3, TCL1B, MNDA, TCHHL1, FSHB, S100A9, OR52R1, SLC22A9, OR6B3, TSPAN1,
TTR, OR2AJ1, OR4C45, KTN1, CDH19, H2AL3, CDC5L, REG1B, BPNT1, CAPZA1, AOC1, CHGA, HAVCR1, SHLD2, PLA2G6, PRSS2, OR4K15, DNMT1, KCTD7, COPS2, KIFC1, RNF7, ERMAP, ARMCX1, PRELID3B,
NKX2-5, SERPINB9, CSTB, ERMN, YIPF4, CRTC1, OR10D3, CERS6, FLG2, OR52B6, IL2, SIRPB1, MED19, PLPP6, SLC6A20, OR52A5, NTPCR, TRIM6-TRIM34, RBM44, RTL8C, OR10Q1, THOC2, TLL1, ZNF385B, ANKRD22,
PHGDH, OR10AD1, OR5W2, RPLP2, NAT8, IL11RA, EGFL7, OR6C1, TAAR2, CUEDC2, GZMB, OR56B4, GLIPR1L1, GRIA2, KRTAP11-1, OR11H4, OR4C3, OR2T5, TARS2, A1BG, OR51F1, PHF10, CASP8, C5, OR8D2,
OR8D1, DSG1, DNAJB5, EPS8, UBE2S, ACOT1, OR10G3, TNMD, GPR137C, TSPYL1, OR8A1, SLC22A13, BIRC6, OTOL1, PXDN, BAHCC1, PPP1R2B, CLEC2D, PPP5C, PRPH2, OR14A2, CFAP20DC, PCMTD2, OR2A1, ANKRD54,
SIRT2, ARID4A, H2AC4, TTF2, IL24, SRMS, HIKESHI, LDB2, STEEP1, PHLDB2, PPIP5K1, H2BW1, CLCNKA, BCL2A1, CLEC18C, GABRB3, OR52E6, HECA, TTC4, H2AB2, GCNT3, PKHD1L1, KLHL20, IL1RAPL1, SPATA31G1,
MSTN, MLST8, KIF3C, FPGT-TNNI3K, NEK4, OR8K5, SELENOP, OR7G2, HMMR, DNAAF3, CTXN3, JPT2, ZNF558, SPAM1, TECTA, RNF225, CES4A, SNTN, SPINT4, ZFP37, AQP8, OR4E1, IFT74, ADCY8, ZNF713,
PLPPR2, UBR3, EXOC1, GSR, SAP18, ASCC1, ANAPC16, AIFM2, POLN, HAUS3, PRRT4, TMEM170A, TMEM50A, EFEMP1, OR2AP1, RMP64, PAM16, SRPK3, SLAMF8, SRSF12, ANKRD37, COX5B, YPEL1, FHIT, LMOD3,
CPXCR1, GAL3ST3, DDIT4L, PDXP, LY6G6F, SPTY2D1, HAMP, LUC7L3, PCDHB2, CCL27, NAPG, KRTDAP, KIAA1958, PCDH18, CDK14, CCDC89, CLEC4C, SPNS1, PPY, ZNF521, CHCHD1, AIFM3, GGCT, STK4, MBIP,
LYRM7, OR9H1, PCDH10, PHACTR4, CRPPA, CDH17, EPC1, GRM8, CARD14, FOXH1, KRTAP4-3, CD200R1, DIAPH2, RCAN2, RETNLB, TAOK3, NLRP9, FBXO9, GUCY1A1, SRGAP2, EIF4A3, OR10AG1, RND2, EMP2, SH2D3C,
ZNF414, OR56B2, HSPB9, SPOCK3, ZNF583, ASDURF, HSPA1B, CETN1, GATA1, COPS3, IFIT3, TES, PPP4R3C, OR1D2, PCDHA10, PDYN, SLAMF7, GATD3, CES1, EPGN, MC3R, STK35, GIMAP1, SOX4, GALM,
CRYAB, ZCCHC13, MCMDC2, ZNF775, KCNIP1, TPCN1, DRC10, C1S, CFAP119, PLEK, AGXT, NECAP1, ORM2, GOSR2, B3GNT3, RPN1, CEP152, POLR1D, FETUB, TCEAL6, DHDDS, OR5D3, SERPINB6, LYVE1, LMBRD1,
DNAH7, CD59, BBS12, OR2T7, KCNK2, DSCAM, FFAR2, MUSTN1, LITAF, LHFPL3, GKN1, CDKL1, BOP1, BTBD6, DRD3, DDIAS, CCNQ, UCHL3, TXNL1, WDR7, MAGEC3, KBTBD7, TAAR8, ZNF146, MORC2,
DDX11, SEMG2, TMEM225, DNPEP, FAM20B, AKR1B10, DCAF17, MAP6D1, NXPE3, GPHB5, FCER2, PAQR8, RPL38, XIAP, ZNF274, PATL1, MYBPC1, HOXA10, ZNF334, OR7G1, NICOL1, CIPC, VWA5A, LPA, PNKD,
DNTT, UBE2Q2, FUNDC2, F8, PRR23B, CCNG2, EARS2, GALK2, PLK5, SLC22A14, ARG2, PROC, ABRAXAS2, RGS7BP, ZNF692, GREM2, SOAT1, AOPEP, CNKSR3, MCU, TMEM14A, KANTR, RTL3, DDX59-AS1, IRAK4,
PUS7L, STPG4, TMEM52B, CHAMP1, GABRG1, CAB39L, SETDB2, FGF10, GRK6, NDST4, TBL2, CRYGC, PLSCR1, RNF222, OSBP, OR3A1, DPPA2, KCNC3, ATG4A, RAB38, CLDN12, EPHB1, CDH6, OR1N1, PRSS57,
MPND, STAP2, BRIP1, RFX5, GAL3ST4, TSPAN31, KCNU1, MRPL41, PDE6H, TMPRSS11F, USP20, LOC112694756, CLCC1, MRO, KATNAL2, TRAPPC6B, ZNF672, OSBPL1A, MFN1, DAPK3, ZNF280B, MIS12, DERL2, NLGN4Y, GRID1,
LMF1, PIGC, RPL15, ABCG2, PSMA8, OOSP2, PTP4A1, NAPRT, CFH, GPATCH3, POLR2M, HJV, CENPO, NDUFAF5, ESF1, CLN5, KIR2DL4, S100Z, OR10W1, AGMO, TTC38, CACNA2D4, CALHM4, SPATA25, RAB3GAP1,
ERCC1, CYP17A1, RPS20, MIA, HAL, OR5M3, GMNN, HAO1, SHARPIN, MAF1, ANG, VTI1B, SIAH3, TGM5, NRK, NMT1, SLC24A4, SLITRK1, DCAKD, COPB2, CDCP2, THOC1, ANO3, TEPSIN, NDUFAF8,
SLC1A7, CHRM2, AKT2, TBCE, NIPSNAP3A, A3GALT2, ZNF503, SGCG, CXCR1, ABCC4, PIGB, PRKD3, KIF2A, ZNF454, MFF, RIMBP3C, ABCA13, GRAMD2B, PSMB4, TMEM179B, SLC13A2, TMEM176B, EDIL3, CCDC191, DRC7,
NLRP14, KCTD17, ISL1, POSTN, TMEM213, SEC23A, ZCCHC2, PTBP2, RTL4, GBP4, TMTC2, CORT, PLIN4, SEC14L1, TAS2R41, GPR119, CEP295NL, GUCA1B, LRRC73, OR52E2, OR52K2, EIF2D, COQ6, MMP28, OTOP1,
G3BP1, ATF4, HUWE1, GORAB, GLRX5, NUDCD2, NOTO, ATP6V0A2, PDILT, CDK4, RGS19, CST11, SLC36A2, LRRIQ3, FPGT, OR5T3, ORC5, ATP6V1E1, AMN, OR5D14, PRDX1, MTMR2, DIRAS2, SYT13, LEAP2,
AKAIN1, OR8H3, HMGCLL1, GPR15, CPA1, PARVG, PFDN4, OLAH, DCAF12L2, ZDHHC11, ANKRD34C, CSRP1, USP19, LYNX1, CCDC169, NWD2, VPS37C, AP5M1, SDR42E1, HTR2B, FSCN2, RHCG, MYO10, YPEL5, PRLHR,
SFT2D1, NONO, TRMU, LPAR6, LAP3, GRM5, SURF2, COX6B1, ST20-MTHFS, ADGRG7, RAB30, TMEM260, FLVCR1, MAN2B2, KRT73, CD300C, OSER1, HLA-DRB5, IL36A, TMEM126B, TFEB, ACOT9, FAM151A, MAP3K19, MMP8,
PLBD1, B3GNT8, PPP1R12A, ZC3H3, OR9I1, TBC1D13, OR52N2, RPN2, NATD1, TAS2R7, SNU13, ZSCAN26, CCDC14, CA13, KCNAB1, POGLUT1, SCART1, STRC, SPTLC1, EYA1, DIAPH3, HORMAD1, TMEM98, CHCHD4, FABP2,
OR10S1, OR7A17, XCL1, MUC15, TRAPPC11, RWDD4, PEX16, TMEM14C, SP8, ATP5MK, SLC2A7, ZGLP1, CORO1B, SLC11A2, DENND4A, BAAT, UTP20, CATSPER4, PFKM, LIPH, ENO1, SRSF6, KDM4B, OPRM1, HOOK2,
KISS1, HSBP1L1, MORC1, RHOD, NOVA1, SLC15A1, OR11H6, SLCO4A1, BDKRB1, FMNL3, NYAP2, SCLY, TEX13D, OR2W1, SLC9A9, CAP1, MPG, ZFAND2A, PPP1R42, HOMEZ, TRMT61A, PRDX4, NCEH1, ARHGEF15, DPP10,
EVI5, HNF1A, ELOF1, DNAAF6, SCNN1B, NPY1R, KDELR2, HAAO, FYB2, PLAA, SESN3, FNDC8, RCBTB2, MDN1, SCN4A, XCR1, CNDP1, ZNF606, MMAA, AADACL4, ANXA10, GDAP2, WDR3, OR10Z1, SELENOI,
ITGB2, TUT1, STMN4, AP4B1, DCLRE1B, MLXIPL, CDK19, SPATA7, SPATA31H1, SWSAP1, WDR27, LEPROT, SACK1D, OR6C6, OR7D4, XRCC6, DEFB105B, MEST, ADAM21, SLC26A7, ZSWIM7, FABP4, DUSP10, PRSS37, UBL4A,
MFN2, UBTFL1, RNF128, TCTN1, ATF6, SLC26A3, RNASEH1, ZWILCH, SAMSN1, IFIT1B, ARFIP1, CFAP58, PREX2, PCDHB6, MZF1, HBEGF, FUNDC1, GPR87, GLIPR1, RBM12B, MYO1H, ENPP3, CYP26C1, PGRMC2, QARS1,
EXT1, NRL, RPA3, UMAD1, TBC1D21, PCDHB13, NDUFA13, YJEFN3, GPR149, LHFPL5, NT5C1B-RDH14, ZFP62, CLPSL2, GRIA1, LRATD1, XPO6, FAM181A, HSP90B1, TGFBR2, CARS1, OR8B3, AUH, RFC2, TMEM74, FANCM,
MGMT, GRAMD4, LMO2, TCHH, R3HCC1L, ZNF644, OR52L1, MYH13, HSF1, IL20RB, RNF40, RAB3B, ELOVL1, OR51C1, SPRR3, MIXL1, TTLL9, PDE1B, SH3TC2, PELI2, PLD4, MGAT4D, DHX9, MICA, AKR1E2,
PYCR2, CRYL1, PTX3, ELAVL4, SPATA21, PLA2G12B, TMED9, NXF2, DBNL, TMEM115, USP4, GSTA5, RADIL, HSPA5, IL20, CNOT12, SLC36A3, TRIM44, ELAC2, PCDHA11, LRP1B, CELA2A, ANKRD6, SMOX, TAS2R42,
MS4A10, FXYD3, INTU, OR4C6, OR2Y1, UBN2, FRMD6, TTC22, TCAIM, ERCC5, LUC7L2, DEPDC7, PLCD4, TEX19, ITPA, ATAD3A, SLC7A11, CTXN2, GRAMD1C, CCDC186, MED12L, KIF17, ATP6V1B2, CALY, CYP27B1,
RIPOR3, SERPINB1, MAG, SRP54, BCL7C, NOXA1, ARL8A, UGT3A2, TMX1, TMPRSS4, IGFN1, ART4, TBPL2, CCDC39, RRAGA, SCN10A, FAM171A2, WASHC3, SCFD1, EIF2S1, TOMM7, ATG14, KCNN2, NT5C1A, GATA4,
APLN, AKTIP, LCP2, ADM2, MPP2, ADPRH, M1AP, UBXN7, VPS11, TM4SF5, LONP1, MBOAT7, ALDH3B2, CABP5, SERF1A, SLC15A2, LPAR2, VXN, SC5D, PGM5, ANKRD40CL, DDI2, CNEP1R1, CD163, FDCSP,
LBX2, OR5K2, MED24, TMEM232, ADGRB3, PBK, ACKR4, ZNF569, CYTH3, CMTM2, IKBKE, RUNX1, MRPL33, ACTR5, BSX, TNFSF11, BEND6, ATP6V0A1, CACNG3, BHLHE41, LAMA2, RGS4, SCGB2A1, COL25A1, CRLF2,
SMLR1, NPY4R2, BRCA1, PDE6G, ZMAT2, GPAM, STOML1, ERBIN, SPATA2, XAB2, SLC27A1, RNF114, TRIM42, OSBPL3, TMEM207, HDAC9, OR10J5, ANKRD31, PPP1R3C, ZNF260, HIPK4, TMEM214, TRHDE, TMEM17, MS4A13,
ADI1, THBS3, SPCS3, BANP, ACCS, MED12, NTRK3, PI4KA, CCDC150, SLC9C2, CFAP92, LGALSL, TSC2, NTHL1, FAM81A, ACOD1, OR4A47, DUSP12, CDY2A, CNPPD1, DDX39A, RETREG2, ETFBKMT, FDX1, KPNA2,
UBE2Z, NME2, ADAM8, NUP35, MATN2, NRN1L, ZNF786, TMEM154, INTS14, CHRNA4, CHCHD10, CERCAM, LUZP1, TASL, SCN2B, VPS37B, TIPE1, SLC6A16, TMEM216, UBE2D3, ERICH5, PDPK1, SST, MMP1, OR2L8,
TBCK, UGT1A3, AIMP1, ITGBL1, PRMT5, UGT1A7, LRRTM4, PGGHG, CDIP1, COLQ, CBLL1, FAXC, ANKRD23, GLMP, CCDC32, OR13A1, DIXDC1, MIGA1, MAGEE2, PPP3CC, TNFRSF21, FSHR, SLC38A1, IFI44, SAP130,
RNASE7, TMEM94, FBXL5, FAM43A, ATP10B, KLK6, CC2D1B, CRELD2, SCG2, TNRC6A, ABCC2, MMS19, PGM1, CENPL, DARS2, CD19, IL18, UBFD1, PPT1, CPA6, LDLRAD4, TAFA1, FBXO25, NKAIN2, PPRC1,
LELP1, TENT5B, SPC24, LMNTD1, UBA2, MTF2, SCAMP2, LSAMP, ORAI3, SOX14, CUL4B, OAT, PRPF38B, H1-1, CNBP, TAF8, EXTL3, PBX4, RNF6, MLH3, OLFML1, SSC4D, CNOT6, AAAS, UBP1,
RACGAP1, PPWD1, CCDC196, GUCA1ANB-GUCA1A, SYT9, MAP7, UBB, SPAG7, TAF1L, CSMD3, DSTYK, TXNDC5, HUNK, CRYGB, GET3, OR14J1, GFRAL, CRYBB2, SMYD5, POC5, CASP2, ATP6V1F, ING3, GINS4, LARP7,
LHX2, KLF6, PRCP, MAP2K3, NUDT19, ALDH16A1, CLEC1B, TAF5, SLC25A23, DSG4, MEI4, CD79A, ACTR10, IER3, HEXA, MAGEB6, TCF20, CTDSPL2, REPS1, SLPI, CHAC1, ATG2A, OR2A12, CNOT3, PSMB1,
SCPEP1, SLITRK6, EYA3, TRPC3, TBP, GLT8D1, POGK, TBC1D2B, TACR1, SPCS1, LDLR, PRNP, BOLA3, FKBP7, PLPPR4, PXMP4, PLVAP, KPRP, NKX6-1, NEDD9, MVP, MSX2, EPHB4, PM20D1, ZNF512,
TBXA2R, SLC6A18, PCDHA4, TLCD3B, MRPL51, OR5C1, RNF26, NCAPD2, SPATA3, TRUB1, ACTR8, RPL22, ATRIP, ARMH4, MEIOSIN, THADA, CCNC, HNRNPH2, TAS1R2, UBL7, ATXN1L, HMGN1, CELF3, PANK4, LHX3,
NEK5, ANO10, GRB2, ITFG2, STS, LIPF, RMDN1, CCDC71L, CRYBA4, MPV17L2, KCNA10, AOX1, NECTIN4, APEX1, E2F1, OSGEP, RNF112, TASP1, DNAL4, PDHB, DNAJC27, SH3RF2, DCC, LMNA, KCNG2,
PROSER3, NEUROD4, CD22, KRT26, PRKCQ, HSPB6, LRRC43, CACNA1A, DHX34, OR1A2, PCK1, DPEP2, GARIN3, HDAC6, RGS9BP, BORCS6, SLC9C1, MYOCD, RAG1, ZNF77, IFTAP, UBALD2, HMGB2, MYH14, KMT5A,
CDADC1, EDNRB, ZNF665, SGSM3, RAB6A, NEK2, IL6ST, TAS2R3, MAPK7, TSEN2, RUNX2, OCSTAMP, LGALS12, GSTP1, PMS1, ORMDL1, RBM5, SLC16A11, PRR19, SLC67A2, PLD3, ZDHHC24, DPEP3, ACKR2, MCM7,
LASP1, LNX2, ARL5B, CYP4F8, CAVIN2, SPDYE21, H3C13, EIF2AK3, ZBTB20, OR51I1, DUSP5, OR10H2, FREM3, CFAP97, CIMIP7, STAMBP, SIRT1, SULT1C3, TRIM3, KMT2B, PDCD2L, SCO2, TMCC2, ZNHIT3, COL5A3,
SLC51B, TERF1, CNFN, OR52W1, CHORDC1, DDX19B, TRAPPC3L, RESF1, TMEM191B, AMBP, STIL, TRIM7, GUK1, LYPD8, MAPK8, CRYBB1, TIMM8B, KCNE1, GRIA3, EMC10, GARIN5A, NMUR1, CLCN4
